Curated Gene Ontology annotations of one organism
Evidence codes: ISS sequence or structural similarity

plasma membrane (cellular component, GO:0005886)
- lsrA (Autoinducer 2 import ATP-binding protein LsrA): located in, ISS

alpha,alpha-trehalose-phosphate synthase (UDP-forming) activity (molecular function, GO:0003825)
- otsA (Trehalose-6-phosphate synthase): enables, ISS

glycerol kinase activity (molecular function, GO:0004370)
- glpK (Glycerol kinase): enables, ISS

magnesium ion binding (molecular function, GO:0000287)
- cof (HMP-PP phosphatase): enables, ISS

phosphatase activity (molecular function, GO:0016791)
- cof: enables, ISS

protein homodimerization activity (molecular function, GO:0042803)
- hemF (Oxygen-dependent coproporphyrinogen-III oxidase): enables, ISS

ribonucleoside triphosphate phosphatase activity (molecular function, GO:0017111)
- yjjX (Inosine/xanthosine triphosphatase): enables, ISS

glycerol metabolic process (biological process, GO:0006071)
- glpK: involved in, ISS

Organism: Salmonella enterica subsp. enterica serovar Paratyphi B str. SPB7
